Organism: Mus musculus
Source: Alliance of Genome Resources curated wild-type expression
Aspect: anatomical structure

Genes expressed here (25):
- Hoxb4 (homeobox B4): (TS20, RNA in situ) PMID:9367423
- Ccn1 (cellular communication network factor 1): (TS21, RNA in situ) PMID:1419914
- Hoxa3 (homeobox A3): (TS20, RNA in situ) PMID:9367423; (TS20, RNA in situ) PMID:9043087; 2 more
- Foxl2 (forkhead box L2): (TS20, immunohistochemistry) PMID:26134413
- Foxc2 (forkhead box C2): (TS21, RNA in situ) PMID:8325367
- Hoxd4 (homeobox D4): (TS20, RNA in situ) PMID:1982431; (TS20, RNA in situ) PMID:2576400; 1 more
- Ihh (Indian hedgehog): (TS22, RNA in situ) PMID:9079674
- Rarg (retinoic acid receptor, gamma): (TS22, RNA in situ) PMID:2161730; (TS20, RNA in situ) PMID:2161730
- En1 (engrailed 1): (TS20, RNA in situ) PMID:2908202
- Hoxa5 (homeobox A5): (TS20, RNA in situ) PMID:9367423
- Gata6 (GATA binding protein 6): (TS20, RNA in situ) PMID:18191120
- Sox9 (SRY (sex determining region Y)-box 9): (TS20, RNA in situ) PMID:11702786
- Eif3i (eukaryotic translation initiation factor 3, subunit I): (TS21, immunohistochemistry) PMID:22260994
- Hoxd3 (homeobox D3): (TS19, RNA in situ) PMID:11566859
- Hoxb5 (homeobox B5): (TS20, RNA in situ) PMID:1976088
- Hoxa4 (homeobox A4): (TS20, RNA in situ) PMID:9367423; (TS20, RNA in situ) PMID:9603431; 1 more
- Cdkn1c (cyclin dependent kinase inhibitor 1C): (TS22, RNA in situ) PMID:7729684
- Col2a1 (collagen, type II, alpha 1): (TS20, RNA in situ) PMID:9242489; (TS20, RNA in situ) PMID:11702786
- Timp1 (tissue inhibitor of metalloproteinase 1): (TS21, RNA in situ) PMID:2120112
- Pkd1 (polycystin 1, transient receptor potential channel interacting): (TS19, RNA in situ) PMID:10213389
- Fgf12 (fibroblast growth factor 12): (TS20, RNA in situ) PMID:9232594
- Hoxb3 (homeobox B3): (TS20, RNA in situ) PMID:9367423
- Arnt (aryl hydrocarbon receptor nuclear translocator): (TS22, immunohistochemistry) PMID:8589438
- Foxa3 (forkhead box A3): (TS21, RNA in situ) PMID:8187630
- Mab21l2 (mab-21-like 2): (TS22, RNA in situ) PMID:10495284

Further genes annotated to more specific terms (10):
- Chrd (chordin)
- Hoxc6 (homeobox C6)
- Meox1 (mesenchyme homeobox 1)
- Hoxb8 (homeobox B8)
- Bmp5 (bone morphogenetic protein 5)
- Pax1 (paired box 1)
- Hoxc5 (homeobox C5)
- Bmper (BMP-binding endothelial regulator)
- Scube2 (signal peptide, CUB domain, EGF-like 2)
- Hoxb6 (homeobox B6)

Structure: cervical vertebral cartilage condensation
Identifier: EMAPA:17392
Parent terms: is a vertebral cartilage condensation; part of axial skeleton cervical region
Child terms with annotated genes: C1 vertebral cartilage condensation (9); C2 vertebral cartilage condensation (9); C3 vertebral cartilage condensation (10); C4 vertebral cartilage condensation (10); C5 vertebral cartilage condensation (9); C6 vertebral cartilage condensation (10); C7 vertebral cartilage condensation (11)
